Organism: Gallus gallus
Source: Gene Ontology annotations
Aspect: molecular function
Evidence codes: IEA electronic annotation

Genes annotated directly (1):
- PDSS1: enables, IEA

GO term: all-trans-decaprenyl-diphosphate synthase activity
Catalysis of the reaction: 7 isopentenyl diphosphate + (2E,6E)-farnesyl diphosphate = all-trans-decaprenyl diphosphate + 7 diphosphate.
Identifier: GO:0097269
Synonyms: (2E,6E)-farnesyl-diphosphate:isopentenyl-diphosphate farnesyltranstransferase activity; 2-trans,6-trans-farnesyl diphosphate activity
Parent terms: is a prenyl diphosphate synthase activity
